# purine ribonucleoside monophosphate biosynthetic process

Organism: Homo sapiens
Source: miEAA, miRPathDB GO Biological process mature

microRNAs (3):
hsa-miR-10a-5p, hsa-miR-19a-3p, hsa-miR-4509
